# rgs

Organism: Homo sapiens
Source: Harmonizome dataset GeneRIF Biological Term Annotations
Set type: biological term
Association: gene-biological term associations from literature-supported statements describing functions of genes
Measurement: association by literature curation

Genes (23):
- MAPK1 (mitogen-activated protein kinase 1)
- RGS4 (regulator of G protein signaling 4)
- GNAI2 (G protein subunit alpha i2)
- YWHAQ (tyrosine 3-monooxygenase/tryptophan 5-monooxygenase activation protein theta)
- DRD2 (dopamine receptor D2)
- RGS2 (regulator of G protein signaling 2)
- RGS3 (regulator of G protein signaling 3)
- GRK6 (G protein-coupled receptor kinase 6)
- AXIN1 (axin 1)
- GNAQ (G protein subunit alpha q)
- GNAI1 (G protein subunit alpha i1)
- GRK2 (G protein-coupled receptor kinase 2)
- DRD1 (dopamine receptor D1)
- RGS14 (regulator of G protein signaling 14)
- GNA13 (G protein subunit alpha 13)
- HRH1 (histamine receptor H1)
- AR (androgen receptor)
- CHRM3 (cholinergic receptor muscarinic 3)
- RGS16 (regulator of G protein signaling 16)
- ITGAL (integrin subunit alpha L)
- RGS6 (regulator of G protein signaling 6)
- GRM5 (glutamate metabotropic receptor 5)
- RGS5 (regulator of G protein signaling 5)
